Organism: Xenopus tropicalis
Source: Alliance of Genome Resources disease annotations
Evidence codes: IEA electronic annotation

Associated genes (1):
- pacsin3 (protein kinase C and casein kinase substrate in neurons 3): implicated via orthology, IEA based on PACSIN3 (Hsa)

Disease: congenital myopathy 27
A congenital myopathy characterized by exercise intolerance and early fatigue that has material basis in homozygous or compound heterozygous mutation in the PACSIN3 gene on chromosome 11p11.
Identifier: DOID:0061258
Synonyms: CMYO27
Parent terms: is a autosomal recessive disease; is a congenital myopathy
